Organism: Homo sapiens
Source: Probes & Drugs

Targets (12):
- RORC (RAR related orphan receptor C): biochemical pActivity 5.6
- BRD4 (bromodomain containing 4): biochemical pActivity 5.19
- HSP90AA1 (heat shock protein 90 alpha family class A member 1): biochemical pActivity 5.21
- MAPT (microtubule associated protein tau): biochemical pActivity 4.5
- BOTA: biochemical pActivity 5.72
- METAP2 (methionyl aminopeptidase 2): biochemical pActivity 5.9; cellular pActivity 7.26
- KDM4E (lysine demethylase 4E): biochemical pActivity 4.6
- LMNA (lamin A/C): biochemical pActivity 5.9
- PF3D7_1443900: biochemical pActivity 5.08
- METAP1 (methionyl aminopeptidase 1): biochemical pActivity 4.89
- BLANDM-1: biochemical pActivity 5.56
- COMT (catechol-O-methyltransferase): biochemical pActivity 4.63

Compound: CLOXYQUIN
